microRNA set: SLC13A2
Species: Homo sapiens
Database: miEAA, NPInter mature

microRNAs (15):
hsa-miR-130a-3p, hsa-miR-130b-3p, hsa-miR-132-3p, hsa-miR-148a-3p, hsa-miR-148b-3p, hsa-miR-152-3p, hsa-miR-1825, hsa-miR-301a-3p, hsa-miR-301b-3p, hsa-miR-302d-3p, hsa-miR-3666, hsa-miR-4293, hsa-miR-4295, hsa-miR-454-3p, hsa-miR-485-3p
